Acetobacter pasteurianus IFO 3283-01: curated Gene Ontology annotations
Source: UniProt-GOA
Evidence codes: ISS sequence or structural similarity

cytoplasm (cellular component, GO:0005737)
- sdhE (FAD assembly factor SdhE): located in, ISS
